# galactoside 2-alpha-L-fucosyltransferase activity (GO:0008107)

Organism: Homo sapiens
Source: miEAA, GO Annotations indirect mature

microRNAs (89):
- hsa-miR-10a-5p
- hsa-miR-10b-5p
- hsa-miR-122-3p
- hsa-miR-122b-3p
- hsa-miR-1245a
- hsa-miR-1273h-5p
- hsa-miR-1285-3p
- hsa-miR-1288-5p
- hsa-miR-1292-3p
- hsa-miR-132-3p
- hsa-miR-15b-5p
- hsa-miR-1827
- hsa-miR-196a-3p
- hsa-miR-21-3p
- hsa-miR-30b-3p
- hsa-miR-30c-1-3p
- hsa-miR-30c-2-3p
- hsa-miR-3122
- hsa-miR-3176
- hsa-miR-3187-5p
- hsa-miR-3190-5p
- hsa-miR-339-5p
- hsa-miR-3620-3p
- hsa-miR-3689a-3p
- hsa-miR-3689b-3p
- hsa-miR-3689c
- hsa-miR-383-3p
- hsa-miR-3913-5p
- hsa-miR-3922-3p
- hsa-miR-3929
- hsa-miR-4252
- hsa-miR-4421
- hsa-miR-4478
- hsa-miR-450a-1-3p
- hsa-miR-4648
- hsa-miR-4649-3p
- hsa-miR-4654
- hsa-miR-4683
- hsa-miR-4722-5p
- hsa-miR-4725-5p
- hsa-miR-4757-5p
- hsa-miR-4768-3p
- hsa-miR-4769-5p
- hsa-miR-4793-3p
- hsa-miR-500a-5p
- hsa-miR-504-5p
- hsa-miR-508-5p
- hsa-miR-5087
- hsa-miR-514a-5p
- hsa-miR-5189-5p
- hsa-miR-541-3p
- hsa-miR-5692a
- hsa-miR-5693
- hsa-miR-5699-3p
- hsa-miR-587
- hsa-miR-6089
- hsa-miR-612
- hsa-miR-6134
- hsa-miR-640
- hsa-miR-6512-3p
- hsa-miR-6513-5p
- hsa-miR-654-5p
- hsa-miR-661
- hsa-miR-665
- hsa-miR-6720-5p
- hsa-miR-6721-5p
- hsa-miR-6735-3p
- hsa-miR-6744-3p
- hsa-miR-6746-5p
- hsa-miR-6771-5p
- hsa-miR-6779-5p
- hsa-miR-6780a-5p
- hsa-miR-6788-5p
- hsa-miR-6808-5p
- hsa-miR-6849-3p
- hsa-miR-6860
- hsa-miR-6878-3p
- hsa-miR-6888-5p
- hsa-miR-6893-5p
- hsa-miR-7160-5p
- hsa-miR-766-3p
- hsa-miR-7703
- hsa-miR-7977
- hsa-miR-8068
- hsa-miR-8069
- hsa-miR-8079
- hsa-miR-887-5p
- hsa-miR-939-3p
- hsa-miR-940
